# mononuclear cell differentiation

Organism: Homo sapiens
Source: Gene Ontology annotations
Aspect: biological process
Evidence codes: IEA electronic annotation

The process in which a relatively unspecialized cell acquires the specialized features of a mononuclear cell.

Genes annotated directly (2):
- AXL (AXL receptor tyrosine kinase): involved in, IEA
- FOS (Fos proto-oncogene, AP-1 transcription factor subunit): involved in, IEA

Further genes annotated to more specific terms (276):
AICDA, LIG4, LIF, IRF4, TBK1, DOCK11, IL1RAP, ADAM10, KLF6, UBD, CD74, ICOS, MYH9, IL33, ATF2, IL18RAP, IL6, CD79B, PSMA7, TGFB1, BTNL8, AIRE, VPS54, LY6D, ANXA1,
NOTCH2, SYVN1, YY1, NFIL3, JAK3, FLT3, FOXN1, USP44, LCK, PIK3R1, HMGB1, CSF3, RORC, KIT, TREM2, PRTN3, IKZF3, TBX21, DOCK10, NFATC3, VCAM1, TPD52, MS4A1, ADAM17, CCR6,
PDE1B, PSMB1, PSMB4, PRDM16, IL1B, ASCL2, BTNL3, SHH, CHD7, PSMA2, PIK3R3, IL18, NFAM1, ZBTB16, CD8A, CAMK4, SIRT1, TGFBR2, SOX4, PTPRC, IL10, IRF8, ZAP70, SPIB, PTPN2,
PBX1, KMT2A, JAG2, IL4, IKZF1, ATM, CD3D, ATP7A, DNAJB9, LYL1, ITK, PLCG2, PSMB11, PTPRJ, PIK3R2, CDH17, ARID3C, RAG2, IL40, PSMB3, PSMB9, EZH2, ST3GAL1, PPARG, RHOA,
IL20RA, VEGFA, LRRC8A, LEF1, ZFP36L2, SOCS1, TMEM98, SEMA4A, IL20, DLL1, MSH2, IL33R, TNFSF8, LILRB1, MTOR, AQP8, CASP8, SLAMF8, PHF14, IL6R, SLAMF1, TOP2B, PSMB8, PDP2, NCAPH,
SLC39A7, GAS6, FOXP1, RORA, IL18R1, THEMIS, CD3G, CFLAR, BATF2, CR2, ITGA4, HDAC4, SLAMF6, BATF, CCL19, NHEJ1, PSMA4, IL2RG, CD28, PTGER4, PARP1, LYN, IFNG, DCSTAMP, PTK2B,
RXRA, RABL3, PSMB10, IL6ST, HLA-DRB1, TNFSF13B, ZBTB7B, IL1A, ZFPM1, IRF2BP2, TLR2, NFKBIZ, PTCRA, MEN1, EOMES, GPR183, BMP4, SPN, PRR7, HDAC5, JMJD1C, CLCF1, SOX13, CDC42, APP,
FCGR2B, IL1R2, DLL4, PSMB2, ADGRG3, TCF7, CCR7, IL11RA, ICOSLG, QKI, CTSL, GPS2, IL15, RSAD2, SOCS3, GPHRA, PSMA5, PSMA6, CSF1R, KAT7, LEP, IL21, FADD, THOC5, CSF2,
GATA3, NR3C1, TOX, CSF1, RIPK3, F2RL1, PSMA1, SMC2, BLNK, PAX5, PTPN22, ZBTB35, SMC4, TAOK3, NPM1, IL12B, SCART1, CD1D, PDE2A, RAG1, IL34, NRROS, PSMA3, IFI16, TCF3,
FNIP1, IL20RB, TRAF3IP2, FLT3LG, PIK3CD, BATF3, MYB, LY9, CFB, RHOH, HHEX, STAT4, RELB, MT1G, SLC25A5, FOXP3, LEPR, MR1, CD4, CRACR2A, HDAC9, ZBTB46, ENTPD7, MMP9, STAT3,
ZBTB7A, SPI1, MFNG, NFE2L2, LFNG, CEBPG, JAK1, LMBR1L, GPHRB, PIR, KLRC1, IL11, UCP2, DHRS2, ZFP36L1, DCAF1, IL2, POU2AF1, GLI3, ITGB1, CD3E, TRPM2, IGHE, IGHM, CD79A,
IL31RA

Identifier: GO:1903131
Parent terms: is a leukocyte differentiation
Child terms with annotated genes: lymphocyte differentiation (215); monocyte differentiation (18); macrophage differentiation (32); dendritic cell differentiation (27)
